ZNF224
Homo sapiens, miEAA, NPInter mature

microRNAs (16):
hsa-miR-25-3p, hsa-miR-92a-1-5p, hsa-miR-302b-3p, hsa-miR-204-3p, hsa-miR-520c-3p, hsa-miR-520b-3p, hsa-miR-767-3p, hsa-miR-520e-3p, hsa-miR-92b-3p, hsa-miR-302a-3p, hsa-miR-363-3p, hsa-miR-127-3p, hsa-miR-367-3p, hsa-miR-211-3p, hsa-miR-520d-5p, hsa-miR-32-3p
